# PMC10121712-41467 2023 37437 MOESM21 ESM.xlsx-MGnD-Down

Organism: Homo sapiens
Source: Enrichr library Rummagene signatures
Set type: gene sets mined from supplementary tables of open-access papers
Resource: https://rummagene.com/

Labelled down (68):
ABCC3, ABI3, ADGRG1, ARHGAP5, ATP8A2, BASP1, BIN1, CCR5, CKB, CMKLR1, CRYBB1, CSF1R, CST3, CTTNBP2NL, CX3CR1, CXXC5, EGR1, F11R, FGD2, FSCN1, GOLM1, GPR34, GTF2H2, GTF2H2C, GTF2H2C_2,
HEXB, HPGDS, IL10RA, IL10RB, IL21R, INPP4B, ITGA6, JUN, KCTD12, LAIR1, LAIR2, LRRC3, LTC4S, MAFB, MEF2A, MERTK, NFKB1, NR3C1, NRIP1, NUAK1, OLFML3, OPHN1, P2RY12, P2RY13, PDE3B,
PLA2G15, PLXDC2, PMEPA1, RAB3IL1, RAP1GDS1, RGMB, RHOB, SALL1, SCAMP5, SLC2A5, SLCO2B1, ST3GAL6, TGFB1, TGFBR1, TGFBR2, TJP1, TMEM119, USP2

Study: PMC10121712
